Glyr1 (glyoxylate reductase 1 homolog (Arabidopsis))
Mus musculus, TransmiR v3, ChIP-seq

Level 1: binding at a predicted promoter (1):
- mmu-mir-101c
